Disease: rheumatic fever
Species: Homo sapiens
Database: Alliance of Genome Resources disease annotations
Description: A connective tissue disease that develops from an antecedent Group A Streptococcal pharyngeal infection and has symptom carditis, has symptom polyarthritis, has symptom chorea, has symptom erythema marginatum, has symptom subcutaneous nodules, has symptom arthralgia, has symptom prolonged PR interval, and/or has symptom fever.
Identifier: DOID:1586
Synonyms: Acute Articular Rheumatism; Acute Articular Rheumatisms; Acute Rheumatic Arthritides; Acute Rheumatic Arthritis; Acute Rheumatic Fever; Acute Rheumatic Fevers
Parent terms: is a rheumatic disease; is a arthritis; is a Streptococcal Infections
Child terms with annotated genes: rheumatic heart disease (24)
Evidence codes: IAGP association of genotype and phenotype; IEP expression pattern

Associated genes (5):
- GC (GC vitamin D binding protein): implicated, IAGP PMID:2737695
- HLA-DQA1 (major histocompatibility complex, class II, DQ alpha 1): implicated, IAGP PMID:17559688; IAGP PMID:15789899
- HLA-DQB1 (major histocompatibility complex, class II, DQ beta 1): implicated, IAGP PMID:17559688
- HLA-DRB1 (major histocompatibility complex, class II, DR beta 1): implicated, IAGP PMID:17559688
- ICAM1 (intercellular adhesion molecule 1): marker, IEP PMID:14567831

Further genes annotated to more specific terms (20):
- ACTA2 (actin alpha 2, smooth muscle)
- BAX (BCL2 associated X, apoptosis regulator)
- CD209 (CD209 molecule)
- CD36 (CD36 molecule (CD36 blood group))
- COL1A1 (collagen type I alpha 1 chain)
- COL3A1 (collagen type III alpha 1 chain)
- GAPDH (glyceraldehyde-3-phosphate dehydrogenase)
- GSN (gelsolin)
- IGF1 (insulin like growth factor 1)
- INHBA (inhibin subunit beta A)
- LEF1 (lymphoid enhancer binding factor 1)
- MIR155 (microRNA 155)
- MMP9 (matrix metallopeptidase 9)
- SELE (selectin E)
- SNAI1 (snail family transcriptional repressor 1)
- SOCS1 (suppressor of cytokine signaling 1)
- TWIST1 (twist family bHLH transcription factor 1)
- VCAM1 (vascular cell adhesion molecule 1)
- ZEB1 (zinc finger E-box binding homeobox 1)
- ZEB2 (zinc finger E-box binding homeobox 2)
